Organism: Homo sapiens
Source: Rat Genome Database disease ontology annotations
Evidence codes: IAGP association of genotype and phenotype; IDA direct assay; ISO sequence orthology

Genes annotated directly (14):
- SMAD3 (SMAD family member 3): ameliorates, ISO PMID:32065356
- COL1A1 (collagen type I alpha 1 chain): ameliorates, ISO PMID:32065356
- TGFBI (transforming growth factor beta induced): ISO PMID:15007308
- EPO (erythropoietin): treatment, IDA PMID:22678524
- REN (renin): IAGP from ClinVar
- MME (membrane metalloendopeptidase): IAGP from ClinVar PMID:25741868
- PAX2 (paired box 2): IAGP from ClinVar PMID:20221250
- TGFB1 (transforming growth factor beta 1): ISO PMID:15007308 | ameliorates, ISO PMID:23249995; ISO PMID:32065356
- AZGP1 (alpha-2-glycoprotein 1, zinc-binding): exacerbates, ISO PMID:25788525 | treatment, ISO PMID:25788525
- GCLM (glutamate-cysteine ligase modifier subunit): ISO PMID:21152904
- LEFTY1 (left-right determination factor 1): ameliorates, ISO PMID:32065356
- UMOD (uromodulin): IAGP from ClinVar
- MIR542 (microRNA 542): exacerbates, ISO PMID:32470449
- SLC38A8 (solute carrier family 38 member 8): IAGP from ClinVar PMID:25741868

Disease: Tubulointerstitial Fibrosis
A pathological condition where fibrous connective tissue invades the tubules and interstitium of the kidney.
Identifier: DOID:9004303
Parent terms: is a renal fibrosis
